Factor: Hdac3 (histone deacetylase 3)
Species: Rattus norvegicus
Database: ChIP-Atlas target genes
Method: ChIP-seq peaks within 1 kb of the transcription start site, averaged over public experiments; at most 1,000 genes are listed

Genes ranked by mean peak score (999):
Traf3ip3, Acacb, Vezf1, Eif3c, Dagla, Slc39a10, Snx12, Ddx17, Zfp36l1, Gpr137, Bad, Iqgap3, Them7, Egfl8, Utp20, Tspan11, Spesp1, Zfp706, Nr4a1, Gnas, Ccna2, Birc5, Amotl2, Vars1, Dyrk1b,
Mical1, Cnp, E2f8, Rexo2, Hspe1, Hspd1, Syt3, Foxm1, Cenpw, Kctd9, Cdca2, Hint2, Pprc1, Bub1, Mybl2, Eno4, Znhit1, Plod3, Ccdc90b, Ttk, Plec, Kifc1, Gtf2a1, Smim5, Pbk,
Ubac1, Lpcat3, Psme3, Aaas, Apc2, Ap1ar, Smc2, Czib, Cep295, Slc5a12, Crnkl1, Echdc3, Sema3b, Mrpl24, Arhgap39, Rad51, Snrpf, 2510039O18Rikl, Fam194c, Bard1, Aurkb, Slx4ip, Mkks, Cbx3, Adpgk,
Parpbp, Nup37, Nasp, Rbl2, Ran, Slc25a10, Metrn, Ankrd40, Or10ag57, Gal3st1, Med16, H4c1, Gins1, Capn15, Nup205, Gtf2h4, Dglucy, Crebl2, Kif20b, Proser1, Kbtbd7, Fcgr2a, Thg1l, Pnrc1, Sgf29,
Pmpcb, Oas3, Sack1d, Recql, Rcan1, Golt1b, Sugp2, Stox2, Armc6, Zfp24, Ska3, Plekha4, Mrpl57, Csrnp2, Wdr18, Ubb, Rcc1l, Kmt5b, Gpn3, Fam216a, Mrps25, Inpp5f, Fxyd3, Uqcr10, Psmg2,
Nbr1, Naa50, Gsx1, Cep76, Brca1, Atp6v1a, Wee1, Smarca4, Odc1, N4bp2l2, Stx18, Ddx50, Cops7a, Mrpl54, Ddx21, Aldh18a1, Acot7, Usp48, Chp2, Rnf14, Prmt3, Chic2, Cenpt, Ulk2, Rpl3,
Dhx16, Dhrs11, Coa7, Yars1, S100pbp, Ppard, Naa40, Dclk1, Cenpf, Snrpa, Actmap, Baz1b, Larp7, Vamp1, Srebf1, Spata33, Rtkn2, Rsbn1, Rbck1, Chmp1a, Azin1, Ttc39d, Srsf7, Sod3, H1f4,
Cdk1, Gtpbp2, Fam174c, Abcb8, Zfp709, Wwc2, Wdhd1, Socs4, Rab29, Plk4, St3gal3, Slbp, Pou2f1, Lmbr1l, Htra2, Cnot8, Aup1, Yars2, Tamalin, Fbxo5, Ehd1, Dhx33, Dhrsx, Coq10b, Nubp1,
Meig1, Fbxl4, Dolk, Acy1, Chchd2l2, Slc9a1, Rabac1, Oip5, Nusap1, Mki67, Fbl, Cyld, Wdr4, Pms2, Mmachc, Ccdc163, Aimp2, Wdfy1, Uba6, Tsr3, Pheta1, Khdrbs1, Gnptg, Prpf19, Arhgap12,
Ywhaz, Tmem185b, Tada3, RGD1311745, Psmd3, Kif15, Fbxo32, Cpne8, Cep55, Arpc4, Alkbh5, Vps29, Serpini1, Rita1, Rad9b, Pdcd10, Inpp5b, Ddx54, Mrps7, Mknk2, Hist2h2aa3, Dync2li1, Cfdp1, Atl3, Zim1,
Yipf4, Wdr62, Trmt2a, Ston1, Rrm2, Rpp38, Ranbp1, Mtdh, Mtres1, Trip13, Slc4a7, Rpp30, Rad52, Mib2, Lama4, Hspa13, Desi2, Brd9, Wnk1, Maco1, LOC297756, Drc2, Zfpl1, Mrpl27, Morf4l1,
Gcc2, Cdca5, Aacs, Zcrb1, Vrk1, Ucn2, Ubfd1, Pphln1, Mob4, C1h6orf120, Itpr1, Ears2, Cyb5b, Bdh1, Arhgap11a, Acox3, Wdr3, Pabpc1, Nudt3, Mylip, Gdap2, Znhit6, Ttc13, Shisa4, Pole2,
H2ac4, Hadhb, Hadha, Ermn, Eefsec, Dcaf15, Arv1, Aig1, Traip, Tma16, Sec11c, Rock2, Nr2f6, LOC257642, Cacna1h, Bcl2l11, Zfp653, Skp1, Nagk, H4c14, Fam174a, Ccm2, Bmal1, Zfp202, Ypel3,
Ttc3, Stim1, Smc4, Slc30a5, Polr3b, Pigp, Nhej1, Lekr1, Ift80, Dnaaf5, Ddx18, Ctcf, Coq9, Ciapin1, Ube2k, Trub1, Scrib, Rplp1, Pibf1, Mrpl51, Dis3, Cox20, Rsad1, Nipsnap3b, Naa25,
Cfl1, Atad3a, Thap1, Ssr1, Rfx1, Rdh14, Ola1, Mrto4, Hyal2, Hebp2, Fus, Emc1, Elmod2, Crot, C1qbp, Zc3h15, Sugct, Spata1, Snx17, Slc3a2, Sgcb, Pex3, Mplkip, Mapk6, Kif18b,
Hsd17b11, Hjurp, Hagh, Gng5, Fasn, Fahd1, Eif2b4, Ccdc71, Ccdc126, Arpc3, Adat2, Utp23, Tmprss5, Slc35a4, Lrrc47, Letmd1, Ddx5, Cep95, Apbb3, Zfp282, Snx18, H3f3b, Chmp1b, Calr, Agps,
Txnip, Rdx, Pgam1, Olfm2, Nudcd2, Itgb8, Hmmr, Slc39a6, Sfi1, Ogdh, Krr1, Klhl8, Gpr157, Eya4, Epc2, Elp2, Cited2, Bax, Alg1, Xpo7, Ubqln1, Spc25, Rprd1b, Mllt1, Man1c1,
Lrguk, Klhl24, Ifrd2, Dhps, Col11a2, Afg3l1, Wdr74, C16h19orf44, Rfk, Pih1d2, Pak1ip1, Nop56, Nkapd1, Kgd4, Ippk, Hspa9, Calr3, Zfp451, Srsf3, Slf2, Sbno2, Nr1d2, Mxd1, Mitf, Mcur1,
Mat2a, Lig1, E2f4, Ctdp1, Calm1, Tomm40, Tmem160, Rtkn, Rap1gds1, Prelid3a, Pafah1b1, Otud4, Lmnb2, Inpp5k, Grwd1, Atg10, Aicda, Slc35c2, Sdc4, Ppp1r14b, Pogk, Nudcd1, Hspa8, Grn, Gpn2,
Eny2, Diaph3, Arhgef12, Trak2, Tp53inp2, Tbcd, Stradb, Slc5a6, Sf3a2, Sapcd2, Ppp2r3b, Plekhj1, Krit1, Cluh, Ccne2, Ccar2, Bud13, Atraid, Ankib1, Zfp513, Zfp36, Tmigd3, Tmem250, Septin7, Rnf6,
C12h12orf43, Polq, Pfkfb3, Kbtbd2, H2ax, Zfp384, Dnaaf10, Tsnaxip1, Thumpd3, S100b, Ranbp10, Pno1, Rmp64, Dnaaf8, Kdm5a, Hbp1, Borcs5, Bhlhe40, Anks3, Them4, Rpl24, Spopfm2l2, Mis18a, Mettl2a, Lrrc8a,
Homer1, Commd7, Cdh6, Ccnb1, Atf6b, Ubqln4, Ube2g2, Rpl17, Nras, Nek2, Mtmr10, Mrpl4, Lamtor2, Ifrd1, Hspa14, Gja3, Cdnf, Akt3, Wdr81, Syt11, Rimoc1, Ndufb7, Leprot, Incenp, Ikzf5,
Ift52, Hist1h2ah, Dscc1, Dpp8, Creld1, Azi2, Acadsb, Tspan3, Klf10, Jph1, Hsp90ab1, Fosb, Usp49, Trmu, Afg2a, Sema6d, Sco1, Rps20, Rpf2, Phb2, Nudt6, Nf2, Mlst8, Hsd17b12, Emg1,
Adprm, Ube3a, Tbcc, Stx6, Stx16, Srsf10, Kics2, Qki, Prmt1, Heatr5b, Gpatch11, Cyp51, Crls1, Casc3, Banp, Ttc33, Tp53, Tkt, Sec61b, Nme2, Mrpl23, Lztr1, Gdf1, Eif5, Dipk2a,
Cers1, Arrdc2, Alg2, Ahcy, Slc12a6, Riox1, C20h6orf89, Pkd1, Pank4, Nr2f2, Nop9, Nucleolin, Mef2a, Lap3, Ino80c, Hist1h2bq, Hif1a, Dhrs1, Ccdc92, Arhgef40, Aldoc, Aktip, Zswim8, Vps36, Usp5,
Unc50, Parva, Nck1, Man2c1, Klhl21, Kank2, Ift57, Coa5, Cdca3, Atpaf1, Zfp105, Wars1, Ubr3, Rspry1, Rfxank, Rbm6, Rarb, Psme3ip1, Prcc, Poglut2, Naa35, Mocs1, Mbtps1, Mbd3, Lyrm2,
Nid2-ps16, Hacl1, Dvl3, Dtd1, Borcs8, Wtap, Tsg101, Tpk1, Tle1, Tex264, Tarbp2, Setmar, Rabl2, Ppp2r2a, Polr2m, Polk, Nme6, Nek4, Myo19, Mecr, Marcksl1, Gpatch2l, Cert1, Bace1, Abi1,
Zfp330, Wwp1, Usp34, Smarcc1, Rhpn1, Phrf1, Nhlrc1, Klhdc2, Eif3b, Cnnm3, Cndp2, Vac14, Ttc9b, Tmem242, Tmed10, Rnf2, Rangap1, Ppme1, Polr3k, Pik3r3, Nr1h2, Hmgn2, Hk2, Faf1, Cabyr,
C2cd3, Akap10, Zhx1, Snrpa1, Smarcal1, Rps23, Rpl4, C5h1orf174, Qtrt1, Nup50, Mxd4, Mrpl38, Gtse1, Gps2, Gpatch4, Ccdc117, Atp2c1, Utp15, Tpcn1, Tfap4, Sptan1, Snx8, Snrpe, Snrnp35, Smim14,
Slc12a9, Ppat, Paics, Nuf2, Megf9, Lztfl1, Hspa1b, Drc8, Dnajc11, Dnaja1, Coq2, Ciz1, Ankra2, Wsb1, Usp21, Tbc1d5, Rhbdd3, Nufip1, Mfsd1, Map2k2, Hpf1, Gpalpp1, Gba2, Foxj3, Ewsr1,
Dusp1, Cisd2, Bub1b, Usf1, Ubxn4, Rpl5, Rida, Rhebl1, Ranbp17, R3hdm1, Ptpn11, Pop1, Ninj1, Immt, Erlin2, Ergic3, Ccdc17, Bdp1, Acly, Abcf2, Vdac1, Suv39h2, Mdh1b, Heatr6, Fastkd1,
Cycs, Ciart, Atf4, Vcpip1, Ubxn1, Rhbdd2, Lta4h, Gabarapl2, Eprs1, Dync2i1, Creld2, Crebrf, Aspm, Arfgap1, Arf6, Alg12, Akip1, Adgrl1, Abhd11, Vdac3, Suv39h1, Stxbp3, Rttn, Riox2, Rheb,
Rabggta, Pim3, Otud7b, Nuak1, Mcm3, Crip2, Ciao2b, Chgb, Cct7, Cbll1, B4galt7, Abracl, Zbtb44, Timmdc1, Timm13, Stx11, Spsb3, Mtrfr, C20h6orf136, Nubp2, Mphosph9, Mettl18, Firrm, Kbtbd8, Dnmt1,
Dgat1, Ddx41, Ddx39a, Brap, Acad9, Usp14, Tprg1l, Slc35b4, Sclt1, Rragc, Vps51, C2h4orf33, Ptbp2, Poglut3, Pmp2, Ifngr2, Gtpbp4, Fbxw5, Dym, Dnaja4, C8g, Zcchc8, Usp4, Tmem132a, Slc25a38,
Secisbp2l, Scrt1, Rps12, Prep, Polb, Parp2, Nsmce4a, Nle1, Ncald, Mthfd1, Med20, Mdm2, Map3k13, Katnbl1, Esyt2, C2cd2l, Bysl, Tmed9, Slc9a8, Sft2d1, Serp1, Riok3, Rab11b, Psmg4, P2rx7,
Nr2c1, Map1lc3a, Fbxo7, Eif2a, Cebpa, Atg4c, Atg12, Ap3s1, Xrn2, Ttc27, Polr1b, Notch2, N4bp1, Lpar1, Ect2, Dus3l, Pierce2, Ccpg1, Ap2s1, Acot1, Zfp819, Rcn2, Ptcd3, Prim1, Polr1h,
Polr1a, Picalm, Pbdc1, Nup153, Slbpl, Hsph1, Hmgb2, Hist1h2bo, Gadd45a, Fyco1, Csnk2a1, Cltc, Cdc25c, Tpm4, Sav1, Rom1, Rnmt, Rdm1, P4ha1, Mrps30, Med26, Lrrfip2, Fech, Fdx2, Mims1,
Clspn, Cdk17, Cd276, Cblb, Zfp142, Wdr43, Terf1, Rptor, Rbks, Rab28, Ptch2, Pinx1, Ndel1, Mea1, Mcm5, M6pr, Lypla1, Klhdc3, Kat8, Ints7, H2bc12, H2az2, Epas1, Clba1, Cit,
Cggbp1, Bola3, Bcs1l, Babam2, Agfg2, Acot3, Wfdc9, Vps35l, Tigd5, Sfxn3, Raly, Prdx1, Ppp1r2, Ppdpf, Ppan, Pip4p2, Piezo1, Orc4, Mrm1, Lrrc58, Kat7, Etfa, Emc3, Eloc, Dnm1l,
Cmtr2, Anapc5, Ahnak, Zmym1, Ywhab, Thbs3, Synj1, Srfbp1, Spdl1, Smarcad1, Sfr1, Rnaseh2b, C1h10orf88, Prr3, Pigq, Ndufs1, Mtx1, Metap2, Max, Lonp1, Lmln, Lgi4, Ldha, Kif21a
